Organism: Gallus gallus
Source: Gene Ontology annotations
Aspect: biological process
Evidence codes: IBA biological aspect of ancestor; IEA electronic annotation

Genes annotated directly (2):
- MTUS1 (microtubule associated tumor suppressor 1): involved in, IBA
- PTK2B (protein tyrosine kinase 2 beta): involved in, IEA

Further genes annotated to more specific terms (6):
C5, CMKLR1, MIF, MSTN, STAP1, TRPV4

GO term: regulation of macrophage chemotaxis
Any process that modulates the rate, frequency or extent of macrophage chemotaxis. Macrophage chemotaxis is the movement of a macrophage in response to an external stimulus.
Identifier: GO:0010758
Parent terms: is a regulation of leukocyte chemotaxis; is a regulation of macrophage migration
Regulates: regulates macrophage chemotaxis
Child terms with annotated genes: positive regulation of macrophage chemotaxis (3); negative regulation of macrophage chemotaxis (3)
